microRNA set: regulation of cell cycle arrest
Species: Homo sapiens
Database: miEAA, miRPathDB GO Biological process mature

microRNAs (77):
- hsa-miR-449a
- hsa-miR-574-3p
- hsa-miR-154-5p
- hsa-miR-196b-5p
- hsa-miR-27a-3p
- hsa-miR-183-5p
- hsa-miR-935
- hsa-miR-708-5p
- hsa-miR-1297
- hsa-miR-519c-3p
- hsa-miR-181b-5p
- hsa-miR-145-5p
- hsa-miR-5003-5p
- hsa-miR-5192
- hsa-miR-26b-5p
- hsa-miR-4531
- hsa-miR-26a-5p
- hsa-miR-25-3p
- hsa-miR-203a-5p
- hsa-miR-4782-3p
- hsa-miR-146a-5p
- hsa-miR-24-3p
- hsa-miR-212-3p
- hsa-miR-34a-5p
- hsa-miR-6740-5p
- hsa-miR-152-3p
- hsa-miR-200c-3p
- hsa-miR-181d-5p
- hsa-miR-203a-3p
- hsa-miR-185-5p
- hsa-miR-106a-5p
- hsa-miR-519a-3p
- hsa-miR-200b-3p
- hsa-let-7b-5p
- hsa-miR-219a-5p
- hsa-miR-125b-5p
- hsa-miR-93-5p
- hsa-miR-140-5p
- hsa-miR-20a-5p
- hsa-miR-223-3p
- hsa-miR-95-3p
- hsa-miR-328-5p
- hsa-miR-572
- hsa-miR-193b-3p
- hsa-miR-6887-5p
- hsa-miR-608
- hsa-miR-6885-5p
- hsa-miR-4716-3p
- hsa-miR-32-5p
- hsa-miR-429
- hsa-miR-423-3p
- hsa-miR-4447
- hsa-miR-367-3p
- hsa-miR-4651
- hsa-miR-92a-3p
- hsa-miR-29a-3p
- hsa-miR-181c-5p
- hsa-miR-363-3p
- hsa-miR-4428
- hsa-miR-106b-5p
- hsa-miR-543
- hsa-miR-4720-3p
- hsa-miR-17-5p
- hsa-miR-4750-3p
- hsa-miR-1207-5p
- hsa-miR-92b-3p
- hsa-miR-148a-3p
- hsa-miR-20b-5p
- hsa-miR-4472
- hsa-miR-125a-5p
- hsa-miR-34c-5p
- hsa-miR-181a-5p
- hsa-miR-202-3p
- hsa-miR-663a
- hsa-miR-505-5p
- hsa-miR-4465
- hsa-miR-98-5p
